microRNA set: AKAP10
Species: Homo sapiens
Database: miEAA, NPInter mature

microRNAs (16):
- hsa-miR-125a-3p
- hsa-miR-146a-3p
- hsa-miR-155-3p
- hsa-miR-200b-5p
- hsa-miR-200c-3p
- hsa-miR-20b-3p
- hsa-miR-217-5p
- hsa-miR-221-3p
- hsa-miR-29a-5p
- hsa-miR-29b-2-5p
- hsa-miR-331-3p
- hsa-miR-339-5p
- hsa-miR-429
- hsa-miR-495-3p
- hsa-miR-503-3p
- hsa-miR-5688
